Compound: irbesartan
Species: Homo sapiens
Database: DSigDB
Evidence: ChEMBL activity

Targets (1):
- CYP3A4 (cytochrome P450 family 3 subfamily A member 4): Potency 15848.9 nM
